microRNA set: ALG9
Species: Homo sapiens
Database: miEAA, NPInter mature

microRNAs (2):
hsa-miR-205-5p, hsa-miR-93-3p
